Organism: Homo sapiens
Source: DisGeNET, all sources
Class: Disease or Syndrome

Score 0.3 or more (1):
- HLA-DRB1 (major histocompatibility complex, class II, DR beta 1)

Score below 0.1, mostly text-mined (30):
TLR4 TNF CFTR CRP RBM45 ABO ACTB CD38 CCR6 FLNA GYPA GYPB GYPE HLA-DQB1 IL1A IL1B LRP5 LTB MYD88 PRKN SLC11A1 TLR5 VDAC1 CDK2AP1 CCR9
IL24 TLR9 VAC14 DBA2 PACRG

Disease: Typhoid Fever
UMLS: C0041466
